Organism: Rattus norvegicus
Source: miEAA, Published expressed tissue mature

microRNAs (266):
rno-miR-352, rno-let-7b, rno-miR-7a-5p, rno-miR-101b-3p, rno-miR-320-3p, rno-miR-3544, rno-miR-92b-3p, rno-miR-129-1-3p, rno-miR-483-5p, rno-miR-1949, rno-miR-148b-3p, rno-miR-96-5p, rno-miR-19a-3p, rno-miR-298-5p, rno-miR-199a-3p, rno-miR-20b-5p, rno-miR-365-3p, rno-miR-151-5p, rno-miR-17-5p, rno-miR-3573-3p, rno-miR-331-5p, rno-miR-23b-3p, rno-miR-144-3p, rno-miR-141-3p, rno-miR-152-3p,
rno-miR-3564, rno-let-7e, rno-miR-678, rno-miR-106b-5p, rno-miR-101a-3p, rno-miR-337-3p, rno-miR-322-5p, rno-miR-1188-3p, rno-miR-134-3p, rno-miR-3085, rno-miR-290, rno-miR-181c-5p, rno-miR-324-3p, rno-miR-674-3p, rno-miR-223-3p, rno-miR-30b-3p, rno-miR-10a-5p, rno-miR-92a-3p, rno-miR-196b-5p, rno-miR-135a-5p, rno-miR-181d-5p, rno-miR-3547, rno-miR-301a-3p, rno-miR-181b-5p, rno-miR-200a-3p,
rno-miR-362-5p, rno-miR-487b-3p, rno-miR-30e-3p, rno-miR-374-5p, rno-miR-30a-5p, rno-miR-103-3p, rno-miR-598-3p, rno-miR-185-5p, rno-miR-26b-3p, rno-miR-370-3p, rno-miR-140-5p, rno-miR-135b-5p, rno-miR-664-3p, rno-miR-880-3p, rno-miR-196a-5p, rno-miR-196c-5p, rno-miR-483-3p, rno-miR-130b-5p, rno-miR-497-5p, rno-miR-215, rno-miR-24-3p, rno-miR-449a-5p, rno-miR-125b-5p, rno-miR-30c-5p, rno-miR-222-3p,
rno-miR-500-3p, rno-miR-652-3p, rno-miR-193a-3p, rno-miR-20a-5p, rno-miR-136-5p, rno-miR-195-5p, rno-miR-582-3p, rno-miR-201-5p, rno-miR-212-3p, rno-miR-23a-3p, rno-miR-340-5p, rno-let-7a-5p, rno-miR-29a-3p, rno-miR-128-3p, rno-miR-183-5p, rno-miR-208a-5p, rno-miR-667-3p, rno-miR-98-5p, rno-miR-340-3p, rno-miR-484, rno-miR-29b-3p, rno-miR-130a-3p, rno-miR-872-5p, rno-miR-31a-3p, rno-miR-881-3p,
rno-miR-345-3p, rno-miR-33-5p, rno-miR-182, rno-miR-27b-3p, rno-miR-192-5p, rno-miR-150-5p, rno-miR-3585-5p, rno-miR-741-3p, rno-miR-29c-3p, rno-miR-200b-5p, rno-miR-153-3p, rno-miR-139-3p, rno-miR-130b-3p, rno-miR-126a-5p, rno-miR-378a-3p, rno-miR-199a-5p, rno-miR-326-3p, rno-miR-702-3p, rno-miR-338-3p, rno-miR-345-5p, rno-miR-142-3p, rno-miR-30d-3p, rno-miR-324-5p, rno-miR-140-3p, rno-miR-361-3p,
rno-miR-186-5p, rno-miR-194-5p, rno-miR-296-5p, rno-let-7d, rno-miR-1224, rno-miR-22-3p, rno-miR-15b-5p, rno-miR-34b-5p, rno-miR-32-5p, rno-miR-743a-3p, rno-miR-139-5p, rno-miR-194-3p, rno-miR-21-5p, rno-miR-133b-3p, rno-miR-363-3p, rno-miR-30c-1-3p, rno-miR-93-5p, rno-miR-33-3p, rno-miR-31a-5p, rno-miR-770-3p, rno-miR-471-5p, rno-miR-3593-3p, rno-miR-347, rno-miR-200a-5p, rno-miR-127-3p,
rno-miR-146a-5p, rno-miR-2985, rno-miR-147, rno-miR-423-5p, rno-miR-29a-5p, rno-miR-3588, rno-miR-205, rno-miR-455-3p, rno-miR-505-5p, rno-miR-211-5p, rno-miR-181a-1-3p, rno-miR-342-3p, rno-miR-378a-5p, rno-let-7b-3p, rno-miR-7b, rno-miR-409a-3p, rno-miR-1-3p, rno-miR-1249, rno-miR-466b-3p, rno-miR-292-5p, rno-miR-17-1-3p, rno-miR-26b-5p, rno-miR-362-3p, rno-miR-511-3p, rno-miR-505-3p,
rno-miR-494-3p, rno-miR-192-3p, rno-miR-200b-3p, rno-miR-34a-5p, rno-miR-204-5p, rno-miR-202-3p, rno-miR-3549, rno-miR-328a-3p, rno-let-7a-1-3p, rno-miR-451-5p, rno-let-7f-5p, rno-miR-532-5p, rno-miR-369-3p, rno-miR-143-3p, rno-miR-190a-3p, rno-let-7i, rno-miR-328a-5p, rno-miR-19b-3p, rno-miR-301b-3p, rno-miR-150-3p, rno-miR-664-1-5p, rno-miR-532-3p, rno-miR-30c-2-3p, rno-miR-125a-3p, rno-miR-99b-5p,
rno-miR-3562, rno-miR-210-3p, rno-miR-1-5p, rno-miR-3584-5p, rno-miR-10a-3p, rno-miR-100-5p, rno-miR-26a-5p, rno-miR-107-3p, rno-miR-18a-5p, rno-miR-429, rno-miR-142-5p, rno-miR-30d-5p, rno-let-7d-3p, rno-miR-361-5p, rno-miR-129-2-3p, rno-miR-214-3p, rno-miR-221-3p, rno-miR-466b-2-3p, rno-miR-499-5p, rno-miR-191a-3p, rno-miR-183-3p, rno-miR-133c, rno-miR-188-5p, rno-miR-877, rno-miR-582-5p,
rno-miR-203a-3p, rno-miR-28-5p, rno-miR-190a-5p, rno-miR-10b-5p, rno-miR-181a-5p, rno-miR-327, rno-miR-331-3p, rno-miR-425-5p, rno-miR-196c-3p, rno-miR-145-5p, rno-miR-27a-3p, rno-miR-24-2-5p, rno-miR-154-5p, rno-miR-19b-1-5p, rno-miR-421-3p, rno-miR-466b-5p, rno-miR-3559-5p, rno-miR-29c-5p, rno-miR-30e-5p, rno-miR-211-3p, rno-miR-15b-3p, rno-miR-99a-5p, rno-miR-23a-5p, rno-miR-22-5p, rno-miR-7a-1-3p,
rno-miR-375-3p, rno-miR-125a-5p, rno-miR-872-3p, rno-miR-30b-5p, rno-miR-200c-3p, rno-miR-16-5p, rno-miR-547-3p, rno-miR-20a-3p, rno-miR-25-3p, rno-miR-146b-5p, rno-let-7c-5p, rno-miR-30a-3p, rno-miR-21-3p, rno-miR-126a-3p, rno-miR-652-5p, rno-miR-219a-5p

microRNA set: Rectum
